Organism: Sus scrofa
Source: Gene Ontology annotations
Aspect: cellular component
Evidence codes: IBA biological aspect of ancestor; IEA electronic annotation

Genes annotated directly (8):
- MAPKAP1 (MAPK associated protein 1): part of, IEA; IBA
- PRR5 (proline rich 5): part of, IBA; IEA
- RICTOR (RPTOR independent companion of MTOR complex 2): part of, IEA
- SESN3 (sestrin 3): colocalizes with, IEA
- MLST8 (MTOR associated protein, LST8 homolog): part of, IEA; IBA
- TTI1 (TELO2 interacting protein 1): part of, IEA
- SESN2 (sestrin 2): colocalizes with, IEA
- MTOR (mechanistic target of rapamycin kinase): part of, IBA; IEA

GO term: TORC2 complex
A protein complex that contains at least TOR (target of rapamycin) and Rictor (rapamycin-insensitive companion of TOR), or orthologs of, in complex with other signaling components. Mediates the phosphorylation and activation of PKB (also called AKT). In Saccharomyces, the complex contains Avo1p, Avo2p, Tsc11p, Lst8p, Bit61p, Slm1p, Slm2p, and Tor2p.
Identifier: GO:0031932
Synonyms: rapamycin and nutrient-insensitive TOR complex; TOR complex 2; TORC 2 complex; TORC2
Parent terms: is a TOR complex
